sterol binding
Homo sapiens, Harmonizome dataset GO Molecular Function Annotations 2025

Interacting selectively and non-covalently with a sterol, any steroid containing a hydroxy group in the 3 position, closely related to cholestan-3-ol. (Gene Ontology, GO_0032934)

Link: http://amigo.geneontology.org/amigo/term/GO:0032934
Set type: molecular function
Association: gene-molecular function associations from curated gene annotations
Measurement: association by literature curation

Genes (68):
- NINJ2 (ninjurin 2)
- APOA1 (apolipoprotein A1)
- GPR155 (G protein-coupled receptor 155)
- SOAT2 (sterol O-acyltransferase 2)
- TSPO (translocator protein)
- OSBPL7 (oxysterol binding protein like 7)
- OSBPL11 (oxysterol binding protein like 11)
- SCAP (SREBF chaperone)
- RORA (RAR related orphan receptor A)
- NPC2 (NPC intracellular cholesterol transporter 2)
- RORC (RAR related orphan receptor C)
- MINAR2 (membrane integral NOTCH2 associated receptor 2)
- STARD4 (StAR related lipid transfer domain containing 4)
- SIDT1 (SID1 transmembrane family member 1)
- VDAC2 (voltage dependent anion channel 2)
- OSBPL10 (oxysterol binding protein like 10)
- SYP (synaptophysin)
- STARD3NL (STARD3 N-terminal like)
- APOF (apolipoprotein F)
- OSBP2 (oxysterol binding protein 2)
- INSIG2 (insulin induced gene 2)
- SLC38A9 (solute carrier family 38 member 9)
- EPHX1 (epoxide hydrolase 1)
- SYCP2 (synaptonemal complex protein 2)
- SMOX (spermine oxidase)
- TSPO2 (translocator protein 2)
- OSBPL5 (oxysterol binding protein like 5)
- GAS1 (growth arrest specific 1)
- NPC1L1 (NPC1 like intracellular cholesterol transporter 1)
- GRAMD1A (GRAM domain containing 1A)
- STARD5 (StAR related lipid transfer domain containing 5)
- OSBPL9 (oxysterol binding protein like 9)
- NFE2L1 (NFE2 like bZIP transcription factor 1)
- STARD3 (StAR related lipid transfer domain containing 3)
- SULT2B1 (sulfotransferase family 2B member 1)
- NPC1 (NPC intracellular cholesterol transporter 1)
- OSBP (oxysterol binding protein)
- OSBPL2 (oxysterol binding protein like 2)
- CD81 (CD81 molecule)
- APOD (apolipoprotein D)
- PMP2 (peripheral myelin protein 2)
- GPR183 (G protein-coupled receptor 183)
- ANXA6 (annexin A6)
- ERLIN1 (ER lipid raft associated 1)
- VMA12 (vacuolar ATPase assembly factor VMA12)
- PROM1 (prominin 1)
- OSBPL1A (oxysterol binding protein like 1A)
- PROM2 (prominin 2)
- CD163L1 (CD163 molecule like 1)
- APOA2 (apolipoprotein A2)
- TMEM97 (transmembrane protein 97)
- GRAMD1B (GRAM domain containing 1B)
- ERLIN2 (ER lipid raft associated 2)
- ABCA1 (ATP binding cassette subfamily A member 1)
- APOC3 (apolipoprotein C3)
- CAV1 (caveolin 1)
- SOAT1 (sterol O-acyltransferase 1)
- OSBPL8 (oxysterol binding protein like 8)
- ABCG1 (ATP binding cassette subfamily G member 1)
- PTCH1 (patched 1)
- VDAC1 (voltage dependent anion channel 1)
- GRAMD1C (GRAM domain containing 1C)
- SCARB2 (scavenger receptor class B member 2)
- OSBPL6 (oxysterol binding protein like 6)
- OSBPL3 (oxysterol binding protein like 3)
- INSIG1 (insulin induced gene 1)
- CETP (cholesteryl ester transfer protein)
- NR1H3 (nuclear receptor subfamily 1 group H member 3)
